# regulation of nitric oxide metabolic process (GO:0080164)

Organism: Drosophila melanogaster
Source: FlyEnrichr library GO Biological Process GeneRIF Predicted zscore
Set type: genes predicted for the term from their co-expression with genes already linked to it

Genes (27):
toy, tow, chn, ewg, snRNP-U1-70K, Dlip3, Traf6, Mkk4, Ten-a, Sema1a, Cip4, brat, Atg1, elav, aPKC, Hip14, fz, jing, Sxl, pum, RYBP, Cdk5, AGO1, PolG2, Hr38,
Lis-1, jeb
